Regulator (lncRNA or gene): LINC00702 (long independently transcribed non-coding RNA 702)
Species: Homo sapiens
Database: LncTarD

Positively regulated targets (2):
- PTEN (phosphatase and tensin homolog): Non-small cell lung cancer, ceRNA(miR-510), apoptosis process(-);cell proliferation(-);cell migration(-); PMID 30840927
- ZEB1 (zinc finger E-box binding homeobox 1): Malignant meningioma, ceRNA(miR-4652-3p), cell proliferation(+);cell migration(+);WNT/beta-catenin signaling pathway(+); PMID 30849635

Negatively regulated targets (1):
- KLF2 (KLF transcription factor 2): Ovarian cancer, interact with mRNA, cancer progression(+); PMID 31389610
